Relations of Homo sapiens PJA1 in curated interaction databases, through Pathway Commons

PJA1 interacts with ABR (BioGRID) [PMID 21461837]; AP2M1 (IntAct/BioGRID) [PMID 26186194, 28514442, 33961781]; ASCC2 (IntAct/BioGRID/HPRD) [PMID 16169070]; ATF1 (BioGRID) [PMID 35701899]; ATL1 (BioGRID) [PMID 32916628]; ATP5F1C (IntAct/BioGRID/HPRD) [PMID 16169070]; ATXN3 (BioGRID) [PMID 22626734, 34161122, 35701899]; ATXN3L (BioGRID) [PMID 22626734]; BCAT1 (BioGRID) [PMID 26186194]; CAMK1G (BioGRID) [PMID 21461837]; CDK16 (BioGRID) [PMID 21461837]; CFTR (IntAct) [PMID 36012204]; CHRAC1 (IntAct/BioGRID) [PMID 28514442, 33961781]; CLEC16A (BioGRID) [PMID 36538041]; COASY (BioGRID) [PMID 21461837]; CPA6 (BioGRID) [PMID 33961781]; CSAG2 (BioGRID) [PMID 21461837]; CSAG3 (BioGRID) [PMID 21461837]; CTAG2 (BioGRID) [PMID 33961781]; DDX54 (BioGRID) [PMID 21461837]; DGKD (BioGRID) [PMID 31891772]; DNAJB2 (BioGRID) [PMID 26186194, 33961781]; DOCK5 (IntAct/BioGRID) [PMID 28514442, 33961781]; DUSP16 (BioGRID) [PMID 33961781]; DYRK1A (IntAct) [PMID 35914814].
PJA1 interacts with EED (BioGRID) [PMID 21513699]; EGLN3 (BioGRID) [PMID 26972000]; ELAC1 (BioGRID) [PMID 21461837]; ENTPD1 (BioGRID) [PMID 33961781]; ESPL1 (BioGRID) [PMID 22626734]; EZH2 (BioGRID) [PMID 21513699, 23688634]; F12 (BioGRID) [PMID 26186194]; FAF2 (IntAct/BioGRID) [PMID 26186194, 28514442, 33961781]; FAS (BioGRID) [PMID 34917906]; FBXO10 (BioGRID) [PMID 33961781]; FGF12 (BioGRID) [PMID 21461837]; FUS (BioGRID) [PMID 35701899]; GATD3 (BioGRID) [PMID 21461837]; GLO1 (BioGRID) [PMID 21461837]; GSR (IntAct/BioGRID/HPRD) [PMID 16169070]; GTF2I (BioGRID) [PMID 21461837]; HNRNPC (BioGRID) [PMID 21461837]; HNRNPL (IntAct/HPRD) [PMID 16169070]; HNRNPLL (IntAct/BioGRID) [PMID 28514442, 33961781]; HOMER2 (BioGRID) [PMID 21461837]; HOOK2 (IntAct) [PMID 34882091]; HTT (BioGRID) [PMID 34161122, 35701899]; IQCN (IntAct/BioGRID) [PMID 28514442, 33961781]; IRAK1 (BioGRID) [PMID 21903422]; JOSD1 (BioGRID) [PMID 22626734].
PJA1 interacts with KIAA0753 (BioGRID) [PMID 24613305]; KIF22 (IntAct/BioGRID/HPRD) [PMID 16169070]; LCP2 (BioGRID) [PMID 21461837]; LMBR1L (BioGRID) [PMID 31073040]; LRG1 (BioGRID) [PMID 21461837]; LRRC27 (IntAct/BioGRID) [PMID 28514442, 33961781]; MAGEB4 (BioGRID) [PMID 21461837]; MAGED1 (IntAct/BioGRID/HPRD) [PMID 11959851, 20864041, 32296183]; MAGED4 (IntAct/BioGRID) [PMID 28514442, 33961781]; MAGED4B (IntAct/BioGRID) [PMID 28514442, 33961781]; MDM2 (HPRD) [PMID 10722742]; METAP2 (BioGRID) [PMID 21461837]; MORC1 (BioGRID) [PMID 26186194]; MYO10 (BioGRID) [PMID 36861887]; MYO9B (BioGRID) [PMID 35271311]; NAGK (BioGRID) [PMID 21461837]; NATD1 (BioGRID) [PMID 21461837]; NCAPH2 (BioGRID) [PMID 33961781]; NDN (HPRD) [PMID 11959851]; NSMCE3 (IntAct/BioGRID) [PMID 20864041, 28514442, 30185588, 33961781]; NSMCE4A (IntAct/BioGRID) [PMID 28514442, 30185588, 33961781]; OTUB1 (BioGRID) [PMID 22626734]; OTUB2 (BioGRID) [PMID 22626734, 35611163]; PCCA (BioGRID) [PMID 21461837]; PFKFB4 (BioGRID) [PMID 21461837].
PJA1 interacts with PHGDH (BioGRID) [PMID 21461837]; PIP4K2C (BioGRID) [PMID 21461837]; PNKD (BioGRID) [PMID 26186194]; RBFOX2 (BioGRID) [PMID 26186194]; RIBC2 (IntAct/BioGRID/HPRD) [PMID 16169070]; RNF126 (BioGRID) [PMID 26186194]; SFXN3 (BioGRID) [PMID 26186194]; SKP2 (BioGRID) [PMID 33961781]; SLC25A18 (BioGRID) [PMID 33961781]; SMAD3 (IntAct/BioGRID) [PMID 18729074]; SMC5 (IntAct/BioGRID) [PMID 28514442, 33961781]; SMC6 (IntAct/BioGRID) [PMID 28514442, 30185588, 33961781]; SOD1 (BioGRID) [PMID 35701899]; SPSB4 (BioGRID) [PMID 33961781]; SPTBN1 (BioGRID) [PMID 16247473]; SSH3 (BioGRID) [PMID 33961781]; STAC (BioGRID) [PMID 21461837]; STAM (BioGRID) [PMID 22626734]; STAMBP (BioGRID) [PMID 22626734]; SUZ12 (BioGRID) [PMID 21513699]; TAF9 (BioGRID) [PMID 21461837]; TALDO1 (BioGRID) [PMID 26186194]; TARDBP (BioGRID) [PMID 35701899]; TK1 (BioGRID) [PMID 21461837]; TMEM214 (BioGRID) [PMID 21461837].
PJA1 interacts with TNIP2 (BioGRID) [PMID 27609421]; TRIM23 (BioGRID) [PMID 35844135]; TSPYL6 (BioGRID) [PMID 33961781]; TSSK3 (BioGRID) [PMID 21461837]; TXNDC5 (BioGRID) [PMID 21461837]; UBC (BioGRID) [PMID 16196087]; UBE2D2 (BioGRID/HPRD) [PMID 12036302, 21461837, 36074076]; UBE2D3 (BioGRID) [PMID 21461837, 22626734]; UBE2E3 (BioGRID) [PMID 21461837]; UBE2K (BioGRID) [PMID 21461837]; UBE2L3 (BioGRID) [PMID 21513699]; UBE2U (IntAct/BioGRID) [PMID 19690564]; UCHL3 (BioGRID) [PMID 22626734]; UCHL5 (BioGRID) [PMID 22626734]; USP20 (BioGRID) [PMID 22626734]; USP28 (BioGRID) [PMID 22626734]; USP36 (BioGRID) [PMID 26186194]; USP5 (BioGRID) [PMID 22626734]; USP51 (BioGRID) [PMID 22626734]; USP7 (IntAct/BioGRID) [PMID 22626734, 28514442, 33961781]; USP8 (BioGRID) [PMID 22626734]; USP9X (BioGRID) [PMID 22544753]; XPO1 (BioGRID) [PMID 26673895]; ZNF440 (IntAct/HPRD) [PMID 16169070].